progressive myoclonus epilepsy 1B
Mus musculus, Alliance of Genome Resources disease annotations

An Unverricht-Lundborg syndrome that has material basis in homozygous or compound heterozygous mutation in the PRICKLE1 gene on chromosome 12q12.

Identifier: DOID:0111448
Synonyms: Epilepsy, progressive myoclonic 1B; EPM1B; Pme with Ataxia; PRICKLE1-RELATED CONDITION; PRICKLE1-related progressive myoclonic epilepsy with ataxia; PRICKLE1-related progressive myoclonus epilepsy with ataxia
Parent terms: is a autosomal recessive disease; is a Unverricht-Lundborg syndrome; is a Ataxia
Evidence codes: IEA electronic annotation; TAS traceable author statement

Associated genes (1):
- Prickle1 (prickle planar cell polarity protein 1): implicated, TAS (Prickle1<em1Yzou>) PMID:34597683 | implicated via orthology, IEA based on PRICKLE1 (Hsa)
